CHSA0108
Homo sapiens, Harmonizome dataset Sanger Dependency Map Cancer Cell Line Proteomics

cell line derived from -666 (Catalogue of Somatic Mutations In Cancer)

Link: https://cellmodelpassports.sanger.ac.uk/passports/SIDM00050
Set type: cell line
Association: gene-cell line associations by differential expression of genes across cell lines
Measurement: protein expression by mass spectrometry

Higher abundance (100):
HSPA5, MXRA7, FXR1, KPNA4, IGF2BP2, DNAJB2, CMC1, VAMP7, CC2D1B, TNFRSF10B, CLTCL1, MED14, INTS4, RSPRY1, SSNA1, RHOT1, CHMP6, HEG1, ATP2B4, PALLD, BRD1, LOXL2, PI4K2A, EPM2AIP1, MAOB,
SPDL1, GALNT2, SCAMP3, RAB31, PAM, SEC61B, CPD, ARMCX2, RPS27A, ARMCX1, CAPN7, LAMP2, ARMC10, CNOT10, FLNC, SACK1F, PEA15, SMS, CDKN2AIP, PTGES2, GNA13, SNX12, AGTPBP1, NRBP1, PLOD1,
ZNF687, ABHD12, URB1, DST, CLSTN1, UBA7, INTS12, SEC61A1, SRCAP, CTSB, CD99, PTGFRN, CPA4, MID1, MAP1A, PRKCA, SERPINE1, P3H1, ITGA7, RAD18, KLHL7, POLA1, CRTC2, SCYL1, GBA1,
SMAD3, GNB1, CUL4A, EMD, ARMCX3, GNAS, PRAF2, P4HA2, SDCBP, WBP2, GBP1, AEBP2, PPP3R1, PBXIP1, DLGAP5, REL, ARL15, GAPVD1, ACSL4, REXO2, TRIP4, UBP1, GPR45, TRMT1L, JMJD6

Lower abundance (100):
ABAT ACOX3 AFG2A AKAP10 ALDH16A1 ALDH4A1 ASCC3 BCKDHB BEND2 BST1 BTAF1 C1orf174 CAMLG CAPS CCNB1 CDC23 CDCA5 CHAF1B CMC2 CRACR2B DDX49 DKK3 DPP7 ECI1 EPHA2
FAT1 FCRLA FGFRL1 FKBP11 FNBP1L GCLC GDF3 GFER HAUS1 HCLS1 HINT3 HNRNPAB HSP90AA2P HSPA1L IK IL16 KAT8 KIF22 KIFC1 LMNB1 LOC105376464 LONP2 LRIF1 LVRN LZTS1
MARK3 MEA1 MFN1 MKI67 MTERF3 MTERF4 MTO1 MUC2 MYL4 NHERF1 NOP53 NSL1 NVL OSGEP PCOLCE PHF10 PLA2G4A PTGES QRSL1 RAB29 RBBP4 RHOT2 RPS6KA1 SCGN SENP1
SIRT5 SLC1A4 SLC6A16 SMARCC1 SRSF5 STAT2 SYVN1 TAF6 TAOK2 TBC1D5 TCP11L1 TERF2 TIA1 TIMM23 TLE3 TMEM115 TMPPE TRAPPC4 TRAPPC6A TSPYL1 TUBA4A TUFT1 USP19 WASF1 WDR91
